GO term: regulation of synaptic transmission, dopaminergic
Species: Sus scrofa
Database: Gene Ontology annotations
Description: Any process that modulates the frequency, rate or extent of dopaminergic synaptic transmission, the process of communication from a neuron to another neuron across a synapse using the neurotransmitter dopamine.
Identifier: GO:0032225
Parent terms: is a modulation of chemical synaptic transmission
Regulates: regulates synaptic transmission, dopaminergic
Child terms with annotated genes: positive regulation of synaptic transmission, dopaminergic (2); negative regulation of synaptic transmission, dopaminergic (1)
Aspect: biological process
Evidence codes: IEA electronic annotation

Genes annotated directly (1):
- CNTNAP4 (contactin associated protein family member 4): involved in, IEA

Further genes annotated to more specific terms (3):
PMCH, ARRB2, FLOT1
